erosions
Homo sapiens, Harmonizome dataset GeneRIF Biological Term Annotations

Set type: biological term
Association: gene-biological term associations from literature-supported statements describing functions of genes
Measurement: association by literature curation

Genes (11):
- TNFRSF11B (TNF receptor superfamily member 11b)
- TNFSF11 (TNF superfamily member 11)
- IL4R (interleukin 4 receptor)
- KLRC1 (killer cell lectin like receptor C1)
- KLRC2 (killer cell lectin like receptor C2)
- TNF (tumor necrosis factor)
- IL2RB (interleukin 2 receptor subunit beta)
- MBL2 (mannose binding lectin 2)
- TNFRSF11A (TNF receptor superfamily member 11a)
- KLRK1 (killer cell lectin like receptor K1)
- IL34 (interleukin 34)
